Organism: Escherichia coli K-12
Source: Gene Ontology annotations
Aspect: biological process
Evidence codes: IEA electronic annotation; IGI genetic interaction; IMP mutant phenotype

Genes annotated directly (3):
- rpmA (50S ribosomal subunit protein L27): involved in, IGI with UniProtKB:O67650 PMID:11673426
- phoU (negative regulator of the pho regulon): involved in, IMP PMID:8226621
- prlF (antitoxin PrlF): acts upstream of or within, IMP PMID:17706670 | involved in, IEA

Further genes annotated to more specific terms (9):
yhaV, ybjN, mazF, ykfI, ssnA, yodE, PBP1Balpha, chpS, chpB

GO term: regulation of cell growth
Any process that modulates the frequency, rate, extent or direction of cell growth.
Identifier: GO:0001558
Parent terms: is a regulation of growth; is a regulation of cellular component organization
Regulates: regulates cell growth
Child terms with annotated genes: positive regulation of cell growth (2); negative regulation of cell growth (7); regulation of unidimensional cell growth (1)
